Organism: Homo sapiens
Source: IntOGen compendium of mutational cancer drivers

Drivers (77):
- PABPC1 (poly(A) binding protein cytoplasmic 1): activating, (14% of 36 samples, ICGC_WXS_LUSC_LUSC_KR_2019)
- NSD3 (nuclear receptor binding SET domain protein 3): loss of function, (9% of 47 samples, PCAWG_WGS_LUNG_SCC)
- CREBBP (CREB binding lysine acetyltransferase): loss of function, (7% of 30 samples, ICGC_WGS_LUSC_LUSC_KR_2019); (21% of 47 samples, PCAWG_WGS_LUNG_SCC)
- BIRC3 (baculoviral IAP repeat containing 3): activating, (3% of 108 samples, CPTAC_WXS_LUSC_2020)
- FAM135B (family with sequence similarity 135 member B): loss of function, (26% of 108 samples, CPTAC_WXS_LUSC_2020) | activating, (30% of 30 samples, ICGC_WGS_LUSC_LUSC_KR_2019); (28% of 47 samples, PCAWG_WGS_LUNG_SCC)
- PSPC1 (paraspeckle component 1): activating, (14% of 36 samples, ICGC_WXS_LUSC_LUSC_KR_2019)
- FGFR2 (fibroblast growth factor receptor 2): activating, (2% of 472 samples, TCGA_WXS_LUSC)
- TP53 (tumor protein p53): loss of function, (72% of 108 samples, CPTAC_WXS_LUSC_2020); (8% of 36 samples, ICGC_WXS_LUSC_LUSC_KR_2019); 3 more
- TNC (tenascin C): activating, (9% of 47 samples, PCAWG_WGS_LUNG_SCC)
- RNF43 (ring finger protein 43): loss of function, (3% of 108 samples, CPTAC_WXS_LUSC_2020)
- BRCA2 (BRCA2 DNA repair associated): loss of function, (9% of 108 samples, CPTAC_WXS_LUSC_2020)
- FLT4 (fms related receptor tyrosine kinase 4): loss of function, (6% of 47 samples, PCAWG_WGS_LUNG_SCC)
- EBF1 (EBF transcription factor 1): loss of function, (9% of 47 samples, PCAWG_WGS_LUNG_SCC)
- MUC6 (mucin 6, oligomeric mucus/gel-forming (gene/pseudogene)): activating, (69% of 36 samples, ICGC_WXS_LUSC_LUSC_KR_2019)
- KMT2C (lysine methyltransferase 2C): ambiguous mode, (30% of 30 samples, ICGC_WGS_LUSC_LUSC_KR_2019) | loss of function, (15% of 472 samples, TCGA_WXS_LUSC)
- FAT1 (FAT atypical cadherin 1): loss of function, (7% of 108 samples, CPTAC_WXS_LUSC_2020); (17% of 47 samples, PCAWG_WGS_LUNG_SCC); 1 more
- LATS2 (large tumor suppressor kinase 2): loss of function, (1% of 472 samples, TCGA_WXS_LUSC)
- PDGFRA (platelet derived growth factor receptor alpha): loss of function, (6% of 108 samples, CPTAC_WXS_LUSC_2020); (7% of 30 samples, ICGC_WGS_LUSC_LUSC_KR_2019)
- USP6 (ubiquitin specific peptidase 6): activating, (17% of 36 samples, ICGC_WXS_LUSC_LUSC_KR_2019)
- PIK3CA (phosphatidylinositol-4,5-bisphosphate 3-kinase catalytic subunit alpha): activating, (15% of 47 samples, PCAWG_WGS_LUNG_SCC); (11% of 472 samples, TCGA_WXS_LUSC)
- NF1 (neurofibromin 1): loss of function, (9% of 108 samples, CPTAC_WXS_LUSC_2020); (10% of 472 samples, TCGA_WXS_LUSC) | activating, (6% of 47 samples, PCAWG_WGS_LUNG_SCC)
- ESR1 (estrogen receptor 1): loss of function, (7% of 30 samples, ICGC_WGS_LUSC_LUSC_KR_2019)
- MAML2 (mastermind like transcriptional coactivator 2): loss of function, (3% of 472 samples, TCGA_WXS_LUSC)
- CDH10 (cadherin 10): loss of function, (26% of 47 samples, PCAWG_WGS_LUNG_SCC) | ambiguous mode, (21% of 472 samples, TCGA_WXS_LUSC)
- KLF5 (KLF transcription factor 5): activating, (2% of 472 samples, TCGA_WXS_LUSC)
- KEAP1 (kelch like ECH associated protein 1): activating, (11% of 108 samples, CPTAC_WXS_LUSC_2020); (10% of 472 samples, TCGA_WXS_LUSC)
- EP300 (EP300 lysine acetyltransferase): activating, (4% of 472 samples, TCGA_WXS_LUSC)
- CSMD3 (CUB and Sushi multiple domains 3): loss of function, (20% of 30 samples, ICGC_WGS_LUSC_LUSC_KR_2019); (30% of 47 samples, PCAWG_WGS_LUNG_SCC)
- RGS7 (regulator of G protein signaling 7): activating, (7% of 108 samples, CPTAC_WXS_LUSC_2020)
- KDM6A (lysine demethylase 6A): loss of function, (5% of 108 samples, CPTAC_WXS_LUSC_2020); (6% of 47 samples, PCAWG_WGS_LUNG_SCC); 1 more
- CTNND2 (catenin delta 2): loss of function, (14% of 108 samples, CPTAC_WXS_LUSC_2020)
- SUSD2 (sushi domain containing 2): activating, (20% of 30 samples, ICGC_WGS_LUSC_LUSC_KR_2019)
- NFE2L2 (NFE2 like bZIP transcription factor 2): activating, (7% of 108 samples, CPTAC_WXS_LUSC_2020); (13% of 30 samples, ICGC_WGS_LUSC_LUSC_KR_2019); 2 more
- USP8 (ubiquitin specific peptidase 8): activating, (6% of 36 samples, ICGC_WXS_LUSC_LUSC_KR_2019)
- PIK3R1 (phosphoinositide-3-kinase regulatory subunit 1): loss of function, (2% of 472 samples, TCGA_WXS_LUSC)
- FBXW7 (F-box and WD repeat domain containing 7): loss of function, (5% of 472 samples, TCGA_WXS_LUSC)
- CUL3 (cullin 3): loss of function, (6% of 108 samples, CPTAC_WXS_LUSC_2020); (3% of 472 samples, TCGA_WXS_LUSC)
- RASA1 (RAS p21 protein activator 1): loss of function, (6% of 472 samples, TCGA_WXS_LUSC)
- RNF213 (ring finger protein 213): loss of function, (7% of 30 samples, ICGC_WGS_LUSC_LUSC_KR_2019)
- NRAS (NRAS proto-oncogene, GTPase): activating, (1% of 472 samples, TCGA_WXS_LUSC)
- RB1 (RB transcriptional corepressor 1): loss of function, (4% of 472 samples, TCGA_WXS_LUSC)
- HRAS (HRas proto-oncogene, GTPase): activating, (4% of 47 samples, PCAWG_WGS_LUNG_SCC); (1% of 472 samples, TCGA_WXS_LUSC)
- HLA-A (major histocompatibility complex, class I, A): loss of function, (1% of 472 samples, TCGA_WXS_LUSC)
- LRP1B (LDL receptor related protein 1B): loss of function, (27% of 108 samples, CPTAC_WXS_LUSC_2020)
- KRAS (KRas proto-oncogene, GTPase): activating, (5% of 108 samples, CPTAC_WXS_LUSC_2020)
- NRK (Nik related kinase): loss of function, (13% of 30 samples, ICGC_WGS_LUSC_LUSC_KR_2019)
- NUP98 (nucleoporin 98 and 96 precursor): activating, (9% of 108 samples, CPTAC_WXS_LUSC_2020)
- ZNF521 (zinc finger protein 521): loss of function, (11% of 47 samples, PCAWG_WGS_LUNG_SCC)
- NCOA2 (nuclear receptor coactivator 2): loss of function, (11% of 47 samples, PCAWG_WGS_LUNG_SCC)
- ARID1B (AT-rich interaction domain 1B): loss of function, (11% of 47 samples, PCAWG_WGS_LUNG_SCC)
- ZEB1 (zinc finger E-box binding homeobox 1): activating, (8% of 108 samples, CPTAC_WXS_LUSC_2020)
- RGPD3 (RANBP2 like and GRIP domain containing 3): activating, (11% of 36 samples, ICGC_WXS_LUSC_LUSC_KR_2019)
- CUX1 (cut like homeobox 1): activating, (4% of 472 samples, TCGA_WXS_LUSC)
- MB21D2 (Mab-21 domain containing 2): loss of function, (3% of 472 samples, TCGA_WXS_LUSC)
- NOTCH1 (notch receptor 1): loss of function, (30% of 47 samples, PCAWG_WGS_LUNG_SCC); (8% of 472 samples, TCGA_WXS_LUSC)
- ARHGAP35 (Rho GTPase activating protein 35): loss of function, (5% of 472 samples, TCGA_WXS_LUSC)
- ZNF750 (zinc finger protein 750): loss of function, (2% of 472 samples, TCGA_WXS_LUSC)
- DROSHA (drosha ribonuclease III): loss of function, (5% of 472 samples, TCGA_WXS_LUSC)
- POLQ (DNA polymerase theta): loss of function, (15% of 47 samples, PCAWG_WGS_LUNG_SCC)
- FOXO1 (forkhead box O1): loss of function, (4% of 47 samples, PCAWG_WGS_LUNG_SCC)
- PTEN (phosphatase and tensin homolog): loss of function, (8% of 108 samples, CPTAC_WXS_LUSC_2020); (9% of 472 samples, TCGA_WXS_LUSC)
- KMT2D (lysine methyltransferase 2D): loss of function, (21% of 108 samples, CPTAC_WXS_LUSC_2020); (21% of 47 samples, PCAWG_WGS_LUNG_SCC); 1 more
- CDKN2A (cyclin dependent kinase inhibitor 2A): loss of function, (9% of 108 samples, CPTAC_WXS_LUSC_2020); (7% of 30 samples, ICGC_WGS_LUSC_LUSC_KR_2019); 2 more
- ARID1A (AT-rich interaction domain 1A): loss of function, (6% of 47 samples, PCAWG_WGS_LUNG_SCC); (6% of 472 samples, TCGA_WXS_LUSC)
- NSD1 (nuclear receptor binding SET domain protein 1): loss of function, (5% of 472 samples, TCGA_WXS_LUSC)
- BCR (BCR activator of RhoGEF and GTPase): activating, (20% of 30 samples, ICGC_WGS_LUSC_LUSC_KR_2019)
- CD209 (CD209 molecule): activating, (20% of 30 samples, ICGC_WGS_LUSC_LUSC_KR_2019)
- CDH11 (cadherin 11): loss of function, (11% of 47 samples, PCAWG_WGS_LUNG_SCC)
- RHPN2 (rhophilin Rho GTPase binding protein 2): loss of function, (8% of 36 samples, ICGC_WXS_LUSC_LUSC_KR_2019)
- FAT3 (FAT atypical cadherin 3): loss of function, (17% of 108 samples, CPTAC_WXS_LUSC_2020); (13% of 30 samples, ICGC_WGS_LUSC_LUSC_KR_2019)
- ATM (ATM serine/threonine kinase): loss of function, (6% of 108 samples, CPTAC_WXS_LUSC_2020)
- RANBP2 (RAN binding protein 2): loss of function, (6% of 108 samples, CPTAC_WXS_LUSC_2020); (6% of 47 samples, PCAWG_WGS_LUNG_SCC)
- RUNX1T1 (RUNX1 partner transcriptional co-repressor 1): activating, (8% of 472 samples, TCGA_WXS_LUSC)
- STAG2 (STAG2 cohesin complex component): loss of function, (6% of 36 samples, ICGC_WXS_LUSC_LUSC_KR_2019)
- RAD21 (RAD21 cohesin complex component): activating, (2% of 472 samples, TCGA_WXS_LUSC)
- EGFR (epidermal growth factor receptor): activating, (40% of 10 samples, ICGC_WGS_LUSC_LUSC_CN_2019)
- FGFR3 (fibroblast growth factor receptor 3): activating, (3% of 472 samples, TCGA_WXS_LUSC)

Gene list: Driver genes in LUSC
Parent terms: is a Cancer driver genes, all tumour types
